# Chd1 (chromodomain helicase DNA binding protein 1)

Organism: Mus musculus
Source: TFLink, small-scale evidence

Targets (1):
- Ubtfl1 (upstream binding transcription factor, RNA polymerase I-like 1): inferred by curator [TRRUST]; PMID 26092847, 29087512
